Organism: Homo sapiens
Source: Harmonizome dataset ENCODE Transcription Factor Binding Site Profiles
Set type: transcription factor binding site profile
Association: gene-transcription factor binding site profile associations by binding of transcription factor near transcription start site of gene in cell line
Measurement: transcription factor DNA-binding by ChIP-seq

Genes (345):
MIR3926-2, H2AC6, H2AZ1, MRPS30, CEACAM18, TRPM6, SRPX2, DIRAS3, ADIPOR1, CLGN, KCNK1, UBE2F-SCLY, NFIL3, MIR676, RPL26, SGPP2, HNRNPF, P2RY13, GPR87, IRF2, SLPI, SPINK7, MMP19, LMBR1L, H2AC19,
CXCL2, CITED1, PARP1, SNORD114-28, ETV6, RNU4ATAC, TM4SF4, MIR221, SACK1A, FAM151B, PALMD, ANK2, CXADR, RCC2, ARID5B, H1-2, MAB21L3, DOCK7, TRIB3, MELTF, GABARAPL2, CECR2, LSM14A, DDRGK1, ZNF827,
FNTA, MIR4505, MIR3926-1, SIRPB2, SNORD114-29, LIPG, CTCF, NUDT13, H4C4, EIF2S3, ALPK1, PITHD1, SLC22A15, PA2G4P4, H2BC4, ADAM28, LZTFL1, BRD4, RFX2, H2BC12, RAD23B, HTR7, SLC11A2, SPX, TTC19,
POLQ, CASP4, NFKBIA, CXCL8, EAF2, MPG, CPZ, NFX1, H2AC20, ZNF711, ZFAND3, TMEM114, EBPL, PTPN12, PPBPP2, GBP3, TOR1AIP2, COTL1, ABCA12, CFAP74, SLC9A1, NUP35, SLC41A3, CFAP107, LOC285847,
ABT1, PLA2G4B, PLA2G2E, OR10S1, PEX16, MIR3692, CPA4, SLC26A4, HIPK3, IWS1, PTPRG, RPA3, LOC100499194, MIR222, PNN, BEST1, SESN2, LINC02870, RPL24, RNASE7, YAP1, TNFSF18, DEFB134, LONRF1, DUSP16,
SLC2A4RG, LOC100132356, MIR3193, NARS1, CA3, GBP2, ZNF750, SNORD114-27, MTHFD1L, BCL2L15, FAM241A, ANXA3, TRIM25, ERVMER34-1, HAS2-AS1, DNAJB4, RIN2, UBE2F, SYNCRIP, SPR, KCNJ5, EEF1AKMT1, PTP4A1, ZSWIM7, P2RY8,
ACTB, RPS24, MIR554, ZNF641, ARHGAP32, GPX4, C4orf33, TRMT44, ATP2B4, CAPS2, DIRC1, WDR74, C1orf226, GSDMC, HSD17B11, ZNF221, ABCF2, SLFN5, KNL1, SYNPO2, SNORD114-26, SEPHS2, ROCK1P1, LTBR, GFPT1,
H2AC12, ATF3, LINC00254, LOC256880, RBM45, CSTA, YBX3, GPR153, BUD31, NIM1K, GMCL1, ID1, UFL1, SLC7A11, IL20RB, RDX, FTLP10, ASB5, SRI, MIDEAS, GLIPR1, DDIT4, CFLAR, MIR549A, CTSD,
H2AC11, NFE2L2, MAOB, ZNF280A, EIF4EBP2, OR7G3, FBXO32, MCC, SCARNA27, UBB, IL4R, IL31RA, FST, CNTN1, EID1, SGPP1, E2F2, MIR3165, CITED2, ATF6, CDCP2, ADAT1, ITGA2, ETF1, CLDN16,
NAALADL2, GTF3C3, BTF3, FAP, CTTNBP2NL, ASB15, TFPI, H2BC7, MC3R, MIR3143, TIGD2, NISCH, CARS2, STEAP4, MIR4756, MIR591, GPX8, DDX60L, H2BC11, SCLT1, CHAC1, LOC100270746, ZNF697, SHC3, ARMC12,
PDAP1, TNFSF4, GPAT3, CDC42SE2, NCOA7, MIR583, SMAD6, LINC03033, ERI1, SOS2, TLR6, IQCB1, ZBED3, H2AC21, DRAM1, CUL2, CHRNA9, DBI, PRPF38A, MIR626, NRDC, SERPINB8, H1-4, PTGS2, CUEDC1,
BMAL2, ERRFI1, MOB2, LINC00862, FSTL1, TSPAN5, PPARD, TCN1, FMO4, CALHM5, CCNG2, PRRG4, ANO4, CAST, GTPBP2, H3C4, CALB2, RHCG, TBL1X, ANXA1, LOC284648, KLF10, NDUFS4, DNASE1L3, LCN2,
GMEB2, PRDM1, SLC9B1, UGP2, ORC1, CDKL4, H4C3, ABLIM2, SAT1, TNNC1, TOMM5, CDT1, MIRLET7A2, H2BC5, TNFRSF1A, H2AC7, RPL23, ZC3H11D, ABCG1, C2orf76, SNORA21, ANKRD22, HNRNPU, LIPH, CLIP4,
HPGDS, ACOX3, ADGRG1, MIR3649, TMEM9, PNP, CAMK2G, OSMR, KRTAP2-4, H2BC21, MIR21, ISG20, ANKRD1, PTP4A2, ROCK2, HMGCS1, ARNT, SERPINA3, LOC100505782, GADD45A

Gene list: CEBPB_HCT116_hg19_2
